CK syndrome
Rattus norvegicus, Rat Genome Database disease ontology annotations

A lipid metabolism disorder characterized by increased methylsterol levels in cells and cerebrospinal fluid, mild to severe cognitive impairment, seizures, microcephaly, cerebral cortical malformations, dysmorphic facial features, and thin body habitus that has material basis in hemizygous mutation in the NSDHL gene on chromosome Xq28.

Identifier: DOID:0111898
Synonyms: X-linked intellectual disability-microcephaly-cortical malformation-thin habitus syndrome; X-linked mental retardation with thin body habitus and cortical malformation
Parent terms: is a X-linked recessive disease; is a complex cortical dysplasia with other brain malformations; is a microcephaly; is a syndrome; is a lipid metabolism disorder; is a Thinness; is a X-Linked Intellectual Developmental Disorders
Evidence codes: ISO sequence orthology

Genes annotated directly (1):
- Nsdhl (NAD(P) dependent 3-beta-hydroxysteroid dehydrogenase NSDHL): ISO from OMIM; ISO from ClinVar PMID:21129721
